# atrioventricular canal morphogenesis

Organism: Bos taurus
Source: Gene Ontology annotations
Aspect: biological process
Evidence codes: IEA electronic annotation

The developmental process by which an atrioventricular canal is generated and organized.

Genes annotated directly (2):
- ENG (endoglin): involved in, IEA
- TBX2 (T-box transcription factor 2): involved in, IEA

Identifier: GO:1905222
Synonyms: atrial canal morphogenesis; atrio-ventricular canal morphogenesis; AV canal morphogenesis; AVC morphogenesis
Parent terms: is a anatomical structure morphogenesis; part of atrioventricular canal development
